GO term: acetoin dehydrogenase (NAD+) activity
Species: Saccharomyces cerevisiae S288C
Database: Gene Ontology annotations
Description: Catalysis of the reaction: acetoin + NAD+ = diacetyl + NADH + H+. This reaction is catalyzed in the reverse direction.
Identifier: GO:0019152
Synonyms: diacetyl reductase activity
Parent terms: is a oxidoreductase activity, acting on the CH-OH group of donors, NAD or NADP as acceptor
Child terms with annotated genes: diacetyl reductase ((R)-acetoin forming) (NAD+) activity (1); diacetyl reductase ((S)-acetoin forming) (NAD+) activity (3)
Aspect: molecular function
Evidence codes: RCA reviewed computational analysis

Genes annotated directly (1):
- BDH1 ((R,R)-butanediol dehydrogenase): enables, RCA (part of secondary alcohol metabolic process; occurs in cytosol; has input hydron; has input butane-2,3-dione; has input NADH(2-))

Further genes annotated to more specific terms (4):
- BDH2 (putative dehydrogenase BDH2)
- YPR1 (trifunctional aldehyde reductase/carbonyl reductase (NADPH)/glucose 1-dehydrogenase (NADP(+)) YPR1)
- ARA1 (D-arabinose 1-dehydrogenase (NAD(P)(+)) ARA1)
- ORA1 (oxidoreductase)
